GO term: negative regulation of protein localization to plasma membrane
Species: Schizosaccharomyces pombe
Database: Gene Ontology annotations
Description: Any process that stops, prevents or reduces the frequency, rate or extent of protein localization to plasma membrane.
Identifier: GO:1903077
Synonyms: down regulation of protein localisation in plasma membrane; down regulation of protein localization in plasma membrane; down regulation of protein localization to plasma membrane; down-regulation of protein localisation in plasma membrane; down-regulation of protein localization in plasma membrane; down-regulation of protein localization to plasma membrane
Parent terms: is a regulation of protein localization to plasma membrane; is a negative regulation of protein localization to cell periphery; is a negative regulation of protein localization to membrane
Regulates: negatively regulates protein localization to plasma membrane
Child terms with annotated genes: negative regulation of Golgi to plasma membrane protein transport (1); negative regulation of protein localization to medial cortex (1)
Aspect: biological process
Evidence codes: IDA direct assay; IMP mutant phenotype

Genes annotated directly (1):
- pom1 (DYRK family cell polarity protein kinase Pom1): involved in, IMP PMID:21703453; IDA PMID:26150232

Further genes annotated to more specific terms (2):
pub1 sid2
